Organism: Mus musculus
Source: Gene Ontology annotations
Aspect: molecular function
Evidence codes: IEA electronic annotation

Genes annotated directly (1):
- Abhd12 (abhydrolase domain containing 12): enables, IEA

GO term: phosphatidylinositol lysophospholipase A1 activity
Catalysis of the reaction: a 1-acyl-sn-glycero-3-phospho-(1D-myo-inositol) + H2O = sn-glycero-3-phospho-1D-myo-inositol + a fatty acid + H+.
Identifier: GO:0120561
Synonyms: phosphatidylinositol lysophospholipase A1-type activity
Parent terms: is a lysophospholipase A1 activity
